Transcription factor: MYBL1 (MYB proto-oncogene like 1)
Species: Homo sapiens
Database: ChEA3 tissue library, pancreas
Content: genes co-expressed with the factor in samples of this tissue

Co-expressed genes (300):
ARHGAP11A, BUB1, CEP55, RRM2, KIF4A, CIP2A, MELK, CENPI, ANLN, SGO2, ERCC6L, DDIAS, BUB1B, KNL1, TPX2, CGAS, DEPDC1, RFLNB, HJURP, KIF23, RGS20, CBX3, STIL, DNA2, KIF11,
FIGNL1, PAF1, RUMY2, PRAME, RUMY4, PRC1, RUMY1, SPDL1, PSMC4, RACGAP1, TYMS, HMX3, ECT2, ZNHIT6, TIMM50, HOXC13, HOXC12, GINS1, PRIM2, MED29, PAK2, NCAPG2, NOLC1, KIF14, HOXC10,
CCT6A, FOXO1B, WDR76, TOPBP1, MCOLN2, FAM81A, FBXO27, TTK, RNF182, AKT2, HOXB7, SPAG5, SLC35F2, TMEM278, CENPH, CTPS1, FBL, ADORA2B, HMX2, ATF5, MSH2, POLR1E, DDX43, TMPO, CENPA,
CHEK1, DBF4, NEMP1, BIRC5, CDC7, HHIPL2, BLM, UBE2S, VIM, HASPIN, LIN9, ARHGAP19, CDCA5, NOC3L, NCAPG, WT1, GATA2, CDCA8, PLK4, PABIR2, GAS2L3, RP11-564D11.3, DUXAP8, RAD54B, CBL,
CEP57L1, ZWILCH, UTP14A, RP11-125H8.1, EIF3K, BUB3, KIF2C, NCAPH, CABYR, CARD18, SATB2, CTB-14A14.2, ORC1, TRIP13, CDCA7, NRIP3, NAP1L4, AURKA, FBXO5, DTL, DLGAP5, MCM8, ANP32E, EIF3B, DNAJC9,
CKAP2L, BARX1, SHCBP1, ATP8B3, MT1L, RP11-126O22.1, DSCC1, CKAP2, ALYREF, ESX1, SMC4, FBXO17, CEP20, RPS16, TBX1, PARPBP, CEND1, RP11-55J15.2, SUPT5H, CEP85, RAD18, UTP18, HSF2BP, PAX2, HENMT1,
RPA1, NDC1, RBM24, CIMAP1D, HERC4, EXO1, PRR35, KNSTRN, NCAPD3, NF2, CDK1, B4GALNT1, ZNF878, FANCI, OIP5, OOEP, H3P4, NDC80, LYAR, VAX1, CYB5R2, HOXC11, CKAP5, PRIM1, MRGBP,
CD109, HELLS, HNRNPA2B1, DRAP1, G2E3, ALKBH8, RP11-501C14.7, PRMT3, DLX2, MICB, ZNF367, TRIM6, ELOVL2, RPF2, SNX18P7, ARHGAP29, HNRNPF, DHFR, KIF15, ZNF239, KIF18A, KPNB1, KRR1, USP1, TBCE,
NUP107, PCOLCE2, RP11-71B7.1, CLTA, DKC1, MCM10, SAMD4B, PPP1R14A, BTG4, CCNA2, POLQ, GPIHBP1, PCYT1A, KRT32, EIF3EP1, CENPO, ZNF780B, KCNQ5, NUSAP1, RAD54L, EID2, EPB41L2, ERLIN1, ZMYM1, ALX4,
RP11-496I2.5, KLHL4, POLR3G, CHORDC1, NEDD1, INTS13, LMNB1, RFC4, NSUN2, ZIC5, INPP5A, SMC2, DSN1, HMMR, GBX2, ZFP69, SLC25A43, DNMT1, ATIC, NEK2, ZWINT, MRE11, TRIM60P18, QKI, SH2D5,
TSR1, C9orf40, PSRC1, E2F3, AC114776.1, CDCA7L, PIMREG, HMGB2, RP11-146E13.5, HTR1B, NUCLEOLIN, UHRF1, DLX4, IPO7, LRPPRC, HYLS1, KIF25, LRRC8C, TAF4B, LRFN1, CIT, NUP43, ZNF215, RPL29P23, SBK3,
KIF20B, HSPA8, AVPR2, ANKRD63, CCT4, ATAD2, CCT5, NEU3, MRPS12, WDR75, NCEH1, SMNDC1, BNIP3P11, SMS, CCNE1, CENPF, CCP110, TP53TG3B, ACOT12, MCM3, RBFA, RUVBL1, RPAP3, DLL3, GMPS
